Organism: Escherichia coli K-12
Source: Gene Ontology annotations
Aspect: molecular function
Evidence codes: IMP mutant phenotype

Genes annotated directly (1):
- pcnB: contributes to, IMP PMID:17040898

GO term: 3'-5' RNA polymerase activity
Catalysis of the reaction: nucleoside triphosphate + RNA(n) = diphosphate + RNA(n+1); the synthesis of RNA from ribonucleotide triphosphates in the presence of a nucleic acid template, via extension of the 5'-end.
Identifier: GO:0097748
Parent terms: is a RNA polymerase activity
